MP_LETHALITY_AT_WEANING_COMPLETE_PENETRANCE
Mus musculus, MSigDB 2026.2.Mm, Mammalian Phenotype Ontology

premature death at weaning age of all organisms of a given genotype in a population, often due to the inability to make the transition to solid food

Exact source: MP:0011083

Members (47):
- Atp8a2 (ATPase, aminophospholipid transporter-like, class I, type 8A, member 2)
- Bcl11b (B cell leukemia/lymphoma 11B)
- Cacna1a (calcium channel, voltage-dependent, P/Q type, alpha 1A subunit)
- Cntn1 (contactin 1)
- Cntnap1 (contactin associated protein-like 1)
- Ctsd (cathepsin D)
- Dab1 (disabled 1)
- Dbi (diazepam binding inhibitor)
- Dnah5 (dynein, axonemal, heavy chain 5)
- Dock1 (dedicator of cytokinesis 1)
- Dph1 (diphthamide biosynthesis 1)
- Ednrb (endothelin receptor type B)
- Egr2 (early growth response 2)
- Elp2 (elongator acetyltransferase complex subunit 2)
- Ercc1 (excision repair cross-complementing rodent repair deficiency, complementation group 1)
- Ercc4 (excision repair cross-complementing rodent repair deficiency, complementation group 4)
- Fgfr3 (fibroblast growth factor receptor 3)
- Foxp3 (forkhead box P3)
- Gabrb3 (GABRB3, gamma-aminobutyric acid type A receptor subunit beta 3)
- Gabrg2 (gamma-aminobutyric acid type A receptor, subunit gamma 2)
- Grid2 (glutamate receptor, ionotropic, delta 2)
- Hoxa2 (homeobox A2)
- Itpr1 (inositol 1,4,5-trisphosphate receptor 1)
- Mmp14 (matrix metallopeptidase 14 (membrane-inserted))
- Myo5a (myosin VA)
- Neb (nebulin)
- Pax5 (paired box 5)
- Pax8 (paired box 8)
- Plp1 (proteolipid protein (myelin) 1)
- Pmp22 (peripheral myelin protein 22)
- Psap (prosaposin)
- Relb (Relb proto-oncogene, NFKB subunit)
- Reln (reelin)
- Scn1b (sodium channel, voltage-gated, type I, beta)
- Sirt6 (sirtuin 6)
- Slc17a7 (solute carrier family 17 (sodium-dependent inorganic phosphate cotransporter), member 7)
- Slc5a1 (solute carrier family 5 (sodium/glucose cotransporter), member 1)
- Stambp (STAM binding protein)
- Stat1 (signal transducer and activator of transcription 1)
- Syt2 (synaptotagmin II)
- Tal2 (T cell acute lymphocytic leukemia 2)
- Tarbp2 (TARBP2, RISC loading complex RNA binding subunit)
- Tgfb1 (transforming growth factor, beta 1)
- Tmeff2 (transmembrane protein with EGF-like and two follistatin-like domains 2)
- Trpv4 (transient receptor potential cation channel, subfamily V, member 4)
- Tshr (thyroid stimulating hormone receptor)
- Zfp423 (zinc finger protein 423)
